Compound: EPIERENONE
Species: Homo sapiens
Database: Probes & Drugs

Targets (4):
- AR (androgen receptor): biochemical pActivity 5.05
- NR3C1 (nuclear receptor subfamily 3 group C member 1): biochemical pActivity 5.75
- NR3C2 (nuclear receptor subfamily 3 group C member 2): biochemical pActivity 6.91
- PGR (progesterone receptor): biochemical pActivity 4.53
